# HIST1H2BB

Organism: Homo sapiens
Source: Harmonizome dataset NURSA Protein-Protein Interactions
Set type: interacting protein
Association: protein-protein associations by co-occurrence of proteins in complexes recovered using IP-MS
Measurement: protein complex by immuno-precipitation followed by mass spectrometry

histone cluster 1, H2bb. Histones are basic nuclear proteins that are responsible for the nucleosome structure of the chromosomal fiber in eukaryotes. Nucleosomes consist of approximately 146 bp of DNA wrapped around a histone octamer composed of pairs of each of the four core histones (H2A, H2B, H3, and H4). The chromatin fiber is further compacted through the interaction of a linker histone, H1, with the DNA between the nucleosomes to form higher order chromatin structures. This gene is intronless and encodes a member of the histone H2B family. Transcripts from this gene lack polyA tails; instead, they contain a palindromic termination element. This gene is found in the large histone gene cluster on chromosome 6p22-p21.3. [provided by RefSeq, Jul 2008] (NCBI Entrez Gene Database, 3018)

Genes (33):
IRAG2 H2AC14 DDX19B ATP5F1B ACACA CAST DOCK3 PPIL3 ST13 FANCD2 C4A RAB5A ASAP2 AASDH SPAG9 E4F1 PTBP3 SNW1 TMEM200A MAPRE1 FRYL SAAL1 PTPN1 WNK1 ERC2
TTC7A DIO1 APC2 KCNQ2 ARHGEF25 TUBB2B MIF RUVBL2

Link: http://www.ncbi.nlm.nih.gov/gene/3018
